microRNA: mmu-miR-1197-5p
Species: Mus musculus
Database: DIANA-TarBase v9

Targets supported by HITS-CLIP (1):
Elk4
